Organism: Rattus norvegicus
Source: Rat Genome Database disease ontology annotations
Evidence codes: ISO sequence orthology

Genes annotated directly (2):
- Mmab (metabolism of cobalamin associated B): ISO from CTD; ISO from OMIM; ISO from ClinVar PMID:12471062
- Mvk (mevalonate kinase): ISO from ClinVar PMID:23707710

Disease: methylmalonic acidemia cblB type
A methylmalonic acidemia characterized by autosomal recessive inheritance, defects in the synthesis of AdoCbl, vitamin B12 therapy responsiveness and that has material basis in homozygous or compound heterozygous mutation in the MMAB gene on chromosome 12q24.
Identifier: DOID:0060743
Synonyms: cblB methylmalonic acidemia; cobalamin B disease; MACB; methylmalonic aciduria cblB type; methylmalonic aciduria, vitamin B12-responsive, due to defect in synthesis of adenosylcobalamin--cbl B; methylmalonic aciduria, vitamin B12-responsive, due to defect in synthesis of adenosylcobalamin, cblB complementation type
Parent terms: is a methylmalonic acidemia
